T helper 17(Th17) cell, Rectum
Homo sapiens, CellMarker 2.0

Cell Ontology: CL:0000899
Papers: Single-Cell Transcriptional Survey of Ileal-Anal Pouch Immune Cells From Ulcerative Colitis Patients. Gastroenterology 2020 (PMID 33359089)
Tissue: Rectum
Condition: normal

Marker genes (3):
- IL7A: experiment (PMID 33359089)
- ANKRD28 (ankyrin repeat domain 28): experiment (PMID 33359089)
- KLRB1 (killer cell lectin like receptor B1): experiment (PMID 33359089)
